lyase activity
Mus musculus, miEAA, miRPathDB GO Molecular function mature

microRNAs (2):
mmu-let-7a-5p, mmu-miR-653-5p
